Burkholderia pseudomallei 1026b: curated Gene Ontology annotations
Source: UniProt-GOA
Evidence codes: EXP inferred from experiment; IDA direct assay; IMP mutant phenotype; ISS sequence or structural similarity

DNA-binding transcription factor activity (molecular function, GO:0003700)
- sapR (HTH-type transcriptional regulator SapR): enables, IDA PMID:36726566

RNA endonuclease activity (molecular function, GO:0004521)
- cdiA2 (tRNA nuclease CdiA-2): enables, IDA PMID:25174572

aspartic-type endopeptidase activity (molecular function, GO:0004190)
- gspO (Prepilin leader peptidase/N-methyltransferase): enables, ISS

host cell surface binding (molecular function, GO:0046812)
- BP1026B_II1992 (Surface attachment protein BP1026B_II1992): enables, IDA PMID:33772012
- sap1 (Surface attachment protein 1): enables, IDA PMID:33772012

sequence-specific DNA binding (molecular function, GO:0043565)
- sapR: enables, IDA PMID:36726566

tRNA-specific ribonuclease activity (molecular function, GO:0004549)
- cdiA2: enables, IDA PMID:25174572

negative regulation of DNA-templated transcription (biological process, GO:0045892)
- sapR: involved in, IDA PMID:36726566

positive regulation of DNA-templated transcription (biological process, GO:0045893)
- sapR: involved in, IDA PMID:36726566

symbiont-mediated disruption of host tissue (biological process, GO:0141146)
- BP1026B_II1992: involved in, IMP PMID:33772012
- sap1: involved in, IMP PMID:33772012

symbiont-mediated evasion of host immune response (biological process, GO:0042783)
- BP1026B_II0016 (Virulence factor BP1026B_II0016): involved in, IMP PMID:33772012

symbiont-mediated suppression of host autophagy (biological process, GO:0140321)
- BP1026B_II0016: involved in, IMP PMID:33772012

autophagosome membrane (cellular component, GO:0000421)
- BP1026B_II0016: located in, IMP PMID:33772012

cell outer membrane (cellular component, GO:0009279)
- bpaC (Autotransporter adhesin BpaC): located in, ISS

cell surface (cellular component, GO:0009986)
- BP1026B_II1992: located in, EXP PMID:33772012
- sap1: located in, EXP PMID:33772012
- bpaC: located in, EXP PMID:24731253

host cell cytoplasm (cellular component, GO:0030430)
- cdiA2: located in, IDA PMID:25174572

host cell surface (cellular component, GO:0044228)
- BP1026B_II1992: located in, IDA PMID:33772012
- sap1: located in, IDA PMID:33772012

plasma membrane (cellular component, GO:0005886)
- BP1026B_II1948 (Virulence factor BP1026B_II1948): located in, IDA PMID:33772012
- gspO: located in, ISS
